GO term: DNA-methyltransferase activity
Species: Mus musculus
Database: Gene Ontology annotations
Description: Catalysis of the transfer of a methyl group to a DNA molecule.
Identifier: GO:0009008
Synonyms: deoxyribonucleate methylase activity; deoxyribonucleate methyltransferase activity; deoxyribonucleic acid methylase activity; deoxyribonucleic acid methyltransferase activity; DNA methyltransferase activity; DNA transmethylase activity
Parent terms: is a methyltransferase activity; is a catalytic activity, acting on DNA
Child terms with annotated genes: DNA (cytosine-5-)-methyltransferase activity (4); site-specific DNA-methyltransferase (adenine-specific) activity (2)
Aspect: molecular function
Evidence codes: IEA electronic annotation; IMP mutant phenotype; ISO sequence orthology; TAS traceable author statement

Genes annotated directly (2):
- Dnmt1 (DNA methyltransferase 1): enables, IMP PMID:1606615; TAS; IEA; ISO
- Dnmt3b (DNA methyltransferase 3B): enables, IEA

Further genes annotated to more specific terms (4):
- Hemk2 (HemK methyltransferase 2, ETF1 glutamine and histone H4 lysine)
- Dnmt3c (DNA methyltransferase 3C)
- Dnmt3a (DNA methyltransferase 3A)
- Mettl4 (methyltransferase 4, N6-adenosine)
